GO term: Rad6-Rad18 complex
Species: Dictyostelium discoideum
Database: Gene Ontology annotations
Description: A ubiquitin ligase complex found to be involved in post-replicative bypass of UV-damaged DNA and UV mutagenesis. In S. cerevisiae, the complex contains the ubiquitin conjugating enzyme Rad6 and Rad18, a protein containing a RING finger motif and a nucleotide binding motif. The yeast Rad6-Rad18 heterodimer has ubiquitin conjugating activity, binds single-stranded DNA, and possesses single-stranded DNA-dependent ATPase activity.
Identifier: GO:0097505
Parent terms: is a ubiquitin ligase complex
Aspect: cellular component
Evidence codes: IBA biological aspect of ancestor

Genes annotated directly (1):
- rad18 (C3HC4-type zinc finger-containing protein): part of, IBA
